Organism: Homo sapiens
Source: Harmonizome dataset DisGeNET Gene-Phenotype Associations
Set type: phenotype
Association: gene-phenotype associations curated from genetic association studies
Measurement: genetic association by data aggregation from genome-wide association and other genetic association studies

Genes (7):
EPO, EGLN1, SH2B3, JAK2, EPAS1, GATA1, VHL

Gene set: Hemoglobin Increased
Link: https://www.disgenet.org/browser/0/1/0/C0549448
